Organism: Homo sapiens
Source: miEAA, miRWalk GO mature

microRNAs (20):
- hsa-miR-106a-5p
- hsa-miR-106b-5p
- hsa-miR-1301-3p
- hsa-miR-148b-3p
- hsa-miR-155-5p
- hsa-miR-18a-5p
- hsa-miR-197-3p
- hsa-miR-30a-5p
- hsa-miR-320a-3p
- hsa-miR-324-3p
- hsa-miR-335-5p
- hsa-miR-373-3p
- hsa-miR-455-3p
- hsa-miR-484
- hsa-miR-615-3p
- hsa-miR-7-5p
- hsa-miR-744-5p
- hsa-miR-769-5p
- hsa-miR-92a-3p
- hsa-miR-98-5p

microRNA set: GO0032434 regulation of proteasomal ubiquitin dependent protein catabolic process
